Organism: Homo sapiens
Source: Enrichr library Elsevier Pathway Collection
Set type: genes taking part in a curated pathway
Resource: http://www.transgene.ru/disease-pathways/

Genes (13):
- AKT1 (AKT serine/threonine kinase 1)
- CASP3 (caspase 3)
- CDK5 (cyclin dependent kinase 5)
- CDK5R1 (cyclin dependent kinase 5 regulatory subunit 1)
- CNTF (ciliary neurotrophic factor)
- GLUL (glutamate-ammonia ligase)
- MBP (myelin basic protein)
- NFKBIA (NFKB inhibitor alpha)
- NOS1 (nitric oxide synthase 1)
- NOS2 (nitric oxide synthase 2)
- PDPK1 (3-phosphoinositide dependent protein kinase 1)
- SLC1A3 (solute carrier family 1 member 3)
- TP53 (tumor protein p53)

Gene list: Ammonia Effects on Brain Cells
